Organism: Sus scrofa
Source: Gene Ontology annotations
Aspect: molecular function
Evidence codes: IEA electronic annotation

Genes annotated directly (1):
- FGR (FGR proto-oncogene, Src family tyrosine kinase): enables, IEA

GO term: Fc-gamma receptor I complex binding
Binding to one or more specific sites on the Fc-gamma receptor I complex. The complex functions primarily as an activating receptor for IgG.
Identifier: GO:0034988
Parent terms: is a immunoglobulin receptor binding; is a protein-containing complex binding
